Organism: Homo sapiens
Source: Harmonizome dataset GeneSigDB Published Gene Signatures
Set type: PubMedID
Association: gene-PubMedID associations by PubMedID of publication reporting gene signature
Measurement: association by data aggregation

Genes (43):
- AFP (alpha fetoprotein)
- APOB (apolipoprotein B)
- CCNYL1 (cyclin Y like 1)
- CLU (clusterin)
- COX18 (cytochrome c oxidase assembly factor COX18)
- COX4I1 (cytochrome c oxidase subunit 4I1)
- CTDSP1 (CTD small phosphatase 1)
- DNAJC27 (DnaJ heat shock protein family (Hsp40) member C27)
- DUS3L (dihydrouridine synthase 3 like)
- GAS1 (growth arrest specific 1)
- GATA3 (GATA binding protein 3)
- GFAP (glial fibrillary acidic protein)
- HBB (hemoglobin subunit beta)
- IGFBP2 (insulin like growth factor binding protein 2)
- IPO9 (importin 9)
- ITGAE (integrin subunit alpha E)
- KRCC1 (lysine rich coiled-coil 1)
- L3MBTL4 (L3MBTL histone methyl-lysine binding protein 4)
- LRP8 (LDL receptor related protein 8)
- LTBP2 (latent transforming growth factor beta binding protein 2)
- MGP (matrix Gla protein)
- MPV17L2 (MPV17 mitochondrial inner membrane protein like 2)
- NAA10 (N-alpha-acetyltransferase 10, NatA catalytic subunit)
- OSBPL2 (oxysterol binding protein like 2)
- PAG1 (phosphoprotein membrane anchor with glycosphingolipid microdomains 1)
- PRKCE (protein kinase C epsilon)
- RUFY2 (RUN and FYVE domain containing 2)
- SATB2 (SATB homeobox 2)
- SGPP2 (sphingosine-1-phosphate phosphatase 2)
- SHISAL2A (shisa like 2A)
- SHMT2 (serine hydroxymethyltransferase 2)
- SLC35F2 (solute carrier family 35 member F2)
- SMIM19 (small integral membrane protein 19)
- SULT1A4 (sulfotransferase family 1A member 4)
- TCAIM (T cell activation inhibitor, mitochondrial)
- TTC39C (tetratricopeptide repeat domain 39C)
- TXK (TXK tyrosine kinase)
- UGGT2 (UDP-glucose glycoprotein glucosyltransferase 2)
- VDR (vitamin D receptor)
- VEGFB (vascular endothelial growth factor B)
- XIAP (X-linked inhibitor of apoptosis)
- ZBED11 (zinc finger BED-type containing 11)
- ZNF496 (zinc finger protein 496)

Gene set: 15982419-Table2
Study: PMID:15982419
Link: http://genesigdb.org/genesigdb/signaturedetail.jsp?signatureId=15982419-Table2
